# intermediate stratum of JcPL

Organism: Mus musculus (genes given as human orthologs)
Source: Harmonizome dataset Allen Brain Atlas Adult Mouse Brain Tissue Gene Expression Profiles
Set type: tissue
Association: gene-tissue associations by differential expression of gene across tissues
Measurement: gene expression by in situ hybridization

High expression (305):
LAPTM5, INAVA, RLN1, NDUFS3, SREK1, PDS5A, ADRA2B, EZH1, MED17, TNF, RAB28, DGKA, BZW1, RETSAT, EHD1, LY6D, MARCHF11, CYP7B1, NUDT13, SARS2, WIPI1, RASL10A, SF3A3, VPS45, PABPC5,
CIITA, CTSA, TAB2, RCC2, RFX6, EIF3H, NPR2, PPP1R11, TDP1, NPRL3, TTC27, SPO11, GPN1, MIB2, RPRD1A, MAP3K14, SENP2, MYO1H, MTCH1, AGXT2, LCT, MPI, SLC66A2, CLP1, ZNF726,
SBF1, NSUN7, SLCO4C1, CDC23, NSF, NELL1, TBC1D22A, CLVS2, REEP2, TDO2, C1QL2, CHORDC1, ZBTB17, RSL1D1, CERS6, C19orf18, CDC40, PSMC3, SYS1, SRSF10, SERPINI2, ABCC4, UBALD2, SIN3B, CCBE1,
TRIM11, PKIB, KRTDAP, MRPL3, GTSF1, NARF, BCL7A, KLHL22, POPDC2, PPIE, PROX1, UBE2D1, GPR151, LZTR1, TANGO2, INVS, STXBP6, C1orf50, KLF13, NGRN, BLTP2, MCOLN1, MAP7D3, MECOM, LRFN5,
DDX31, FXYD3, FBXO24, FFAR3, CARMIL1, FCER1A, DDX41, FBXO25, ZNF606, VPS13C, ST18, MCM6, TRPC6, ADGB, BPTF, GID4, PRC1, MVP, SLC25A42, CEP57L1, FBXO21, PHIP, TNFRSF18, TIAL1, LYG2,
HPN, FNIP2, PIAS2, SNX15, TAF1A, UBXN1, VGLL2, RNF8, ELMO2, THG1L, FYCO1, SLC4A7, PRDM5, COPZ2, SUPV3L1, SP1, LRRTM4, IL1RAP, CCAR1, ZSWIM4, ARSJ, ATXN7L2, SLITRK3, SEC24D, IFT20,
KIAA0232, CRLF1, MPHOSPH10, RXFP4, TANC1, DHX40, IPPK, ANKH, UGGT2, CRY1, METTL15, GPAT3, CDH19, RANBP6, TTC13, SH3GL1, DSP, BTBD16, GDPD4, CSF2RA, PCGF5, SENP3, YBEY, CHCHD3, CXXC1,
SHPRH, CRYGD, ZCCHC18, DDX4, EYA4, ATL2, ZNF558, TTC36, CYB5D2, GPBP1, HTR4, KRT5, MOS, RRAS2, DCAKD, FAF2, KLHL32, PIKFYVE, WDR43, GON4L, RNF141, GLIS3, SIRT1, TNFRSF25, DPT,
STON1, PAX3, EPHA7, TTN, SYDE1, OR52B2, DDX59, CENPI, UBP1, PROS1, EMG1, DSG4, ERCC6L2, CCR10, SLC7A14, CD2, BBS10, TMEM258, RPL18A, SNRPA1, SLC25A34, MGAT3, PJA2, SPON1, CCDC85A,
WDR12, KCNJ11, U2SURP, SIPA1L3, ARCN1, SLC25A51, PPAT, ATXN1, NCAPD3, TCP11L2, SLC39A6, YWHAE, AMTN, RPL27A, FCRL1, TTPA, ZCCHC7, BTN2A2, SHE, CXCL6, RBPMS, MEIOC, OR10A2, DYDC1, PUF60,
DNAL4, ARL2BP, GFRA4, AKR1C4, SPATA25, MECP2, OR14J1, SSRP1, GPR160, SMARCD2, NTF3, FPGT, SLC38A5, OR5AR1, SNTB2, TNFAIP6, TOGARAM1, PSD4, TNC, NOL4L, PCMTD2, CHRNA3, AP1S2, HDAC1, DTD2,
ATP7B, FAM162B, SNX4, LMTK3, POU4F3, PSMA1, SLF2, STBD1, SORBS1, AGO2, RNF19A, RBL2, SAFB2, UNC5A, PPFIA2, LYST, DCPS, PCGF6, SPRY4, OLFM4, RHBDL1, RINT1, GARIN5B, RDH16, SFTPD,
RNF122, DNAAF19, NTNG2, TASOR, LRP6

Low expression (241):
NME8, AP3S2, FGF6, POLD2, AKR1C3, MTHFD1L, SLC45A2, GLMP, TRMT10A, EPB41L5, COX4I2, DNASE2, SLC35F6, GMDS, LRRC72, TAP2, CFAP58, NRAS, S1PR4, SNX5, TADA2A, FAM76B, C1orf74, ITGAD, MYBPC2,
FRG1, ART3, ZSWIM3, DMP1, ZCCHC4, UBL4A, DHH, ZRANB3, ABCB4, SYNC, TAS2R46, GABRA6, NUAK1, ADM, CD320, RAB22A, NSMCE1, CA13, GPRIN2, HAPSTR1, CCN4, SH2D1A, C17orf67, ABHD2, PKP3,
BCHE, ALKBH1, CCKBR, ANXA4, GCNT1, ALPK2, L3HYPDH, HSF2, HSPB2, SENP1, CLCC1, CTLA4, TEX12, CRH, DPH6, MS4A6A, MCM9, ADH1C, FEZF1, ZDHHC13, CCR9, EMCN, KPLCE, OAS1, ALPG,
TAS2R13, PADI1, EPS8L3, MRPL32, CCRL2, STEAP1, TBL1X, SLC44A3, MORC4, TIMD4, ACOT8, TOR4A, SUPT6H, EPX, FOXD4, HSD17B14, ERMAP, NBEAL2, B3GNT4, BTN1A1, CREB3L3, BCORL1, LGALS3, ACADS, LYPD4,
ACADSB, COL7A1, CENPH, TXN, CXCL16, PCSK9, ZFP42, CLYBL, TM6SF1, HTR3A, SNRNP27, CFAP68, SP7, CCDC63, OGG1, ETNK2, SLC67A2, MEP1A, CFAP20, NPHS2, RCC1L, RBM44, LMX1B, FFAR4, SRBD1,
CD200R1, ABCC6, CCDC54, CFAP418, EXOSC6, RPP21, SLC41A3, D2HGDH, ATG12, NFIL3, FOXD3, PAFAH2, PLBD1, CHRM4, CREB1, DMRT3, DEPP1, CHST4, RBAK, ACCS, GNPDA2, KIF12, NIBAN1, OR5A1, MPO,
MYCT1, ZBP1, RASSF7, BCR, CALR3, PPM1D, DLX1, CRP, GNG5, CD86, SMC1B, MGMT, COL18A1, MRPS23, ARMC12, TREM1, H2BC10, CCL22, NIPSNAP3A, TEX22, PON3, CDC6, CYTIP, KCNA10, SCAMP4,
ARPC2, PCDHA6, SOX6, CPXCR1, DIO3, BTK, OR11L1, CHRNA1, C6orf118, ADAM32, CPAP, ERAS, ZNF618, SLC33A1, MUCL3, TMEM97, RHEBL1, RLIM, SARDH, HMOX1, ORC5, ARHGAP5, ALDH1L2, CFAP119, EPB42,
GAREM2, PUS3, FGD6, PEX5, MCRS1, KRTCAP2, MMP11, PLA2G2C, HOMER2, FBP2, GLS, SHCBP1L, ZBTB22, UBE2F, SRPX, ADAM19, TERF1, ZMYND10, CASK, ROPN1L, NELFE, GSPT2, SKAP1, TMUB1, PCDHGA2,
NUF2, SLC2A8, RMDN3, CCL1, ZBTB21, ERCC8, UGT2B17, SYDE2, VPREB3, CNGA2, SCNN1B, SLC2A10, MMP3, ZNF208, SP8, TFF3
